ligament
Mus musculus, Alliance of Genome Resources curated wild-type expression

Identifier: EMAPA:35493
Parent terms: part of connective tissue
Child terms with annotated genes: skeletal ligament (38)
Aspect: anatomical structure

Genes expressed here (13):
- Axin2 (axin 2): (TS27, RNA in situ) PMID:22351753
- Cdon (cell adhesion associated, oncogene regulated): (TS26, RNA in situ) PMID:32319178
- Fbn1 (fibrillin 1): (TS24, RNA in situ) PMID:7744963
- Fbn2 (fibrillin 2): (TS24, RNA in situ) PMID:7744963
- Fkbp10 (FK506 binding protein 10): (TS28, knock-in reporter) PMID:24777781
- Hoxa11 (homeobox A11): (TS28, knock-in reporter) PMID:34010606; (TS27, knock-in reporter) PMID:34010606; 2 more
- Hoxc10 (homeobox C10): (TS27, knock-in reporter) PMID:19623272
- Hoxc11 (homeobox C11): (TS28, RNA in situ) PMID:34010606
- Hoxd11 (homeobox D11): (TS28, RNA in situ) PMID:34010606
- Htra1 (HtrA serine peptidase 1): (TS25, RNA in situ) PMID:14973287
- Matn4 (matrilin 4): (TS27, immunohistochemistry) PMID:11279097
- Runx2 (runt related transcription factor 2): (TS24, immunohistochemistry) PMID:22927960; (TS27, RNA in situ) PMID:22927960; 1 more
- Tgfbi (transforming growth factor, beta induced): (TS26, RNA in situ) PMID:10913330

Further genes annotated to more specific terms (35):
- Rspo2 (R-spondin 2)
- Bgn (biglycan)
- Fmod (fibromodulin)
- Col1a1 (collagen, type I, alpha 1)
- Igfbp2 (insulin-like growth factor binding protein 2)
- Ano6 (anoctamin 6)
- Nherf1 (NHERF family PDZ scaffold protein 1)
- Piezo1 (piezo-type mechanosensitive ion channel component 1)
- Lin28a (lin-28 homolog A)
- Ptn (pleiotrophin)
- Col1a2 (collagen, type I, alpha 2)
- Hspg2 (perlecan (heparan sulfate proteoglycan 2))
- Map1lc3a (microtubule-associated protein 1 light chain 3 alpha)
- Egr1 (early growth response 1)
- Col3a1 (collagen, type III, alpha 1)
- Stc1 (stanniocalcin 1)
- Dipk2a (divergent protein kinase domain 2A)
- Fhl2 (four and a half LIM domains 2)
- Vcan (versican)
- Klf10 (Kruppel-like transcription factor 10)
- Dmp1 (dentin matrix protein 1)
- Tmsb10 (thymosin beta 10)
- Dcn (decorin)
- Zfp354c (zinc finger protein 354C)
- Tnc (tenascin C)
- Timp2 (tissue inhibitor of metalloproteinase 2)
- Scx (scleraxis scleraxis bHLH transcription factor)
- Hspa5 (heat shock protein family A (Hsp70) member 5)
- Fam20c (FAM20C, golgi associated secretory pathway kinase)
- Col12a1 (collagen, type XII, alpha 1)
- Mmp14 (matrix metallopeptidase 14 (membrane-inserted))
- Col14a1 (collagen, type XIV, alpha 1)
- Sfrp2 (secreted frizzled-related protein 2)
- Adamts15 (ADAM metallopeptidase with thrombospondin type 1 motif 15)
- Postn (periostin, osteoblast specific factor)
